Rootlet
Homo sapiens, Enrichr library Jensen TISSUES

Set type: genes or proteins expressed in a tissue or cell type
Resource: http://tissues.jensenlab.org/

Genes (11):
- CCP110 (centriolar coiled-coil protein 110)
- TRIOBP (TRIO and F-actin binding protein)
- PLS1 (plastin 1)
- MLF2 (myeloid leukemia factor 2)
- TUBD1 (tubulin delta 1)
- SCGN (secretagogin, EF-hand calcium binding protein)
- ESPN (espin)
- ARFGAP2 (ARF GTPase activating protein 2)
- IFT52 (intraflagellar transport 52)
- TBC1D10A (TBC1 domain family member 10A)
- CROCC (ciliary rootlet coiled-coil, rootletin)
